[3H]MDL105519
Homo sapiens, Probes & Drugs

Targets (5):
- GRIN2C (glutamate ionotropic receptor NMDA type subunit 2C): antagonist
- GRIN1 (glutamate ionotropic receptor NMDA type subunit 1): antagonist; biochemical pActivity 8.52
- GRIN2B (glutamate ionotropic receptor NMDA type subunit 2B): antagonist
- GRIN2A (glutamate ionotropic receptor NMDA type subunit 2A): antagonist
- GRIN2D (glutamate ionotropic receptor NMDA type subunit 2D): antagonist
